# inferior olive, medial nucleus

Organism: Homo sapiens
Source: Harmonizome dataset Allen Brain Atlas Prenatal Human Brain Tissue Gene Expression Profiles
Set type: tissue
Association: gene-tissue associations by differential expression of gene across tissues
Measurement: gene expression by microarray

High expression (1639):
POU4F2, MAPKAPK2, AAR2, FGF7P6, BMP2K, CMPK2, EYA1, MAP3K8, TECTA, LOC780529, TCFL5, FGF7P3, CMKLR2, ZDHHC13, MRPS35, OBI1, VMO1, NIP7, STEAP1, NT5E, WBP1L, SLC39A10, PLD5, RAD51AP2, AGPS,
USP53, FGF7, USP12, PIGW, ZNRF2P1, CDK14, RAG1, POLR2K, EYA4, MAGEB3, SLC6A9, TMEM170B, KLHL9, TAF9B, TMC7, SYT4, CCDC3, FBXL5, ADO, HLA-DRB1, OR2W3, FAR1, SATL1, CAMK2D, LOC400553,
ZBTB43, ERC2, MROH1, ORC4, SLC3A1, CFAP97, DDX1, PPP2R3C, RAB10, SLFN5, DDHD1, COG6, ZNF546, TAS2R43, LINC00242, FAM161A, SPHAR, SYTL2, SSTR1, OC90, MCF2L2, ZNF263, PDIA2, THAP2, CHP1,
TAB3, LOC100128922, NLRP12, PKIA, SAMD15, HLA-DRB3, RAB27B, KCNG1, ENTPD2, STEAP2, RNF216, LARP1B, RIT2, BRCC3, ERMAP, TC2N, PHYHIPL, OLA1, PTGER4, LCLAT1, TMOD3, RAB11FIP2, CATSPERB, GLDN, CRH,
PIGV, BTBD3, CPNE8, GAPT, SIRT1, ZNF271P, VSIG8, TRMT6, MUC12, ORC3, KCNA2, P2RX5, ETF1, LRAT, RBP5, GRM4, RUNX2, IKBKE, SLC22A15, PABPC5, BRMS1L, LGALS4, TMIE, PIEZO2, SLC25A46,
KLK11, ARHGAP27P1, SETD9, ARHGAP8, FUT9, IAH1, DBT, PTPRD, BMP8A, PGBD2, MTMR9, ZNF862, CCDC6, PRDM9, PRF1, HAPSTR1, UBE2W, RARRES1, MSGN1, LIN7C, ETV7, CHRFAM7A, STARD3NL, OSTM1, SOCS5,
GLO1, RLIG1, CATSPERT, ADGRL2, CPEB4, ITIH6, GPR88, NAALAD2, OR12D3, LINC00622, PWARSN, ZYG11B, OSGIN2, SRSF12, GALNTL6, SCML4, NOX5, KDM7A-DT, RAB2A, LINC01530, FAM163A, MTRF1L, SLC25A32, TSPY1, TRNT1,
NTN3, ARLN, KRAS, ENTREP2, CDC73, CPS1, ZNF215, GUCA1B, LINC00574, HCFC2, LPO, GLRX2, FOXI1, CYP4X1, PDE8A, CYP2J2, AJM1, PLA2G1B, ANXA3, LINC02381, CDKL3, TP63, ZNF613, ATP11A, CYP4Z1,
GRXCR1, AGXT, PPM1H, TMCO2, ZNF470, TAS2R31, TACR1, NDFIP2, BATF3, CHRNA7, LOC253842, LINC00315, ENTREP1, ATP13A3, RNF217, THNSL2, CACUL1, FAM222B, SAMD5, SILC1, FGL1, KLRF1, PBX3, SS18L1, TBL1XR1,
IL11, ATG5, ATP4A, PDZRN4, SUPT20HL1, ZNF599, LINC01120, UFM1, KGD4, LOC729409, THAP10, AIRE, PIGB, DCP2, SLC17A9, ZFP42, BDNF, DNAH14, GPR155, ZNF793, FLT3, SETDB2, UBE2D1, OTULINL, TUBE1,
LOC728637, IDO1, GFM2, HLA-DRB5, SPRING1, LINC01346, CUL3, RIPK2, ZSCAN20, ANKRD46, LPA, ROPN1, IFIT5, CDC42SE2, CDC27, PRL, CD6, TKTL2, SLC66A3, FICD, ZP2, GDI2, TNIP3, PIKFYVE, PRTG,
MGC16025, SNX4, NABP2, DCTD, FBXO31, TES, KIAA0825, UBXN8, ZNF254, EMB, SH2B1, FITM2, ST6GAL2, S100A7, FUT8-AS1, RBMXL2, DPY19L2P4, MINAR1, ZFYVE21, HLA-DRB4, INPP4B, LOC442113, PTPN11, HOXD3, TMED8,
PLEKHA2, ETFBKMT, ZNF425, RNF121, GPR26, ZNF484, PFDN1, LYSMD4, KLHL42, CNTN1, C16orf78, CALB1, APOA4, HLA-DRA, SLC1A2, MRGPRX1, SPOPL, ERCC8, PEX10, TMEM217, AGTPBP1, FLJ12825, NUTM2F, MEOX2, GALNT1,
FAM149B1, POU4F1, METTL18, DISP3, ZNF280A, CLVS2, CRIP3, SCGB2A1, VCX, CYP2A6, ATP23, PRR15, RABGEF1, ZNF101, C1QL1, ATG12, ATP5F1E, SP4, DENND10, ZNF354B, KIF13B, REG1B, PCDHGB3, MTMR2, PIP5K1B,
HOXA3, MRPS7, KLK13, EXTL2, ZNF75D, FNBP1L, NIPSNAP3A, AKAP6, SNHG14, AGMO, SPANXD, FAM169A, CSAG4, QPCT, C1orf210, FBXO28, PLCB4, TWF1, ZNF25, HIPK2, GTPBP10, SLC30A9, TRIM2, C2orf92, CLDN12,
OR2V2, IL13RA2, NOL3, VCX2, TCP11L1, FNDC9, SNCA, P2RY6, TM6SF2, ALDOB, CCDC181, ZNF655, NLGN4Y, GTF2A1, IGHG4, RAB22A, PHC1, LOC732272, ELAC1, GPATCH2, TMEM126A, OR52B6, ZFP28, ADAM11, TNNT3,
XAB2, BICC1, LINC00886, PTCHD1, CLDN9, TOM1L1, OFD1, ZC2HC1A, CEACAM21, FAM204A, RIOK3, OR2S2, LOC390760, RNF19B, LY6G6F, WHAMMP3, LOC284009, BBS4, SHBG, SOCS3, GCC2, FGF12, ZNF442, MPO, SLC36A4,
ENPP5, SMIM1, MAGEB2, ARMC12, STK38L, FCMR, FYTTD1, SEL1L2, LOC284242, MTHFD2L, RPGRIP1, KLF16, TTTY13, GDPD3, SLC5A7, TPST1, TAS2R39, EIF3J, LINC02907, TRIM58, ERO1A, PIP4P2, ZNF124, RBM11, OR6C65,
TRHR, GCNT2, SERPINI2, SCN9A, CAPZA1, MICU3, OR7D4, GABRA2, ANKRD28, LINC00593, SLC17A5, ANKS1A, DMTN, MBLAC2, ZSWIM6, RGPD4-DT, FLJ13224, BMS1, HOXA2, BMS1P12, BBS7, PPP1R21, ATP5F1EP2, POMGNT1, LYST,
STAR, NFX1, SLC4A4, SSUH2, CFAP144P1, LOC644662, GJC3, RAB33B, SLC35A1, CROCCP2, FRY, RALA, EIF2S1, GJC2, C9orf50, CIB2, IGHG2, SEC62, SUMF2, ALCAM, TTC19, ARL15, UTP14C, PDGFB, CLCN5,
SLC26A6, TRIM14, EIF1AX, OR10R2, CXCL13, CFAP58, OR2A2, HOXB3, PTGIR, CNGA3, SLC16A4, RAB4A, SMIM15, CHRNG, MGC34800, FGF9, PLCD3, WDR81, MFN1, ZDHHC21, LIPI, RAB18, KRT222, KCNJ16, RNASE2CP,
FGF2, HOXA4, PTGES2-DT, COXFA4L3, OR51Q1, CHIT1, TIMP4, GRIN3A, MID2, CLRN1, SPRR1B, CLCN3, MAP1B, TCEA1, ZNF114, METTL8, TSLIG3A, CYP11B2, MIGA1, IGSF5, TDRD10, CHORDC1, SH3GLB1, UCA1, VSNL1,
ANKRD12, OR9Q2, LRRTM3, CYP19A1, GAREM2, MACF1, ADAM9, AP1G2, NALF1, PDE1B, KCND2, GLYATL3, COPS2, FAM185A, BHLHA15, PNMA8A, CFAP65, HOXC11, SLC12A1, PDE6G, ZNF800, LMNTD2, NR3C1, MNAT1, PIN4,
PMP2, RIMS1, GASK1B, VAX2, CHN1, TNFRSF13C, LIMS2, EZH1, DKFZP434F142, ARID1B, COQ10B, PLAA, GPR32, ZBTB8B, ZFP69, BPI, C15orf62, DEUP1, PARP8, TMEM233, ZNF619, UBE2A, TMEM50B, XPNPEP2, UBE2Q2P1,
MKRN2, LOC729222, STPG4, LOC100132304, CFHR4, AP4S1, ZNF7, LOC643201, FAM220A, SLC17A6, PPP3R2, LOC399815, HAUS2, LOC100132306, STARD4, DGKB, ETV1, ACTR2, ITIH1, COMMD6, LGR5, GOLGA8IP, MARCHF11, C19orf67, CDKL2,
DOC2GP, RARS2, CRYBG1, MDS2, TGFBR1, SNRK, PIGX, C2orf69, DST, LINC00304, VAMP1, MAPDA, CTSG, KRT27, SCARB2, DDI2, MAML2, TRIM61, ZNF329, OR10G9, SERINC4, ZSCAN30, EXO5, FGFBP2, LOC646548,
TLX1, SERPINA10, TFEC, MICAL3, FERRY3, OLIG2, DND1, SLC20A2, NUP188, CCNYL1, HAR1A, BLTP3B, AP3S1, SPATA32, STRN, ANKRD42, VSIG2, ACRV1, VPS13A, TASOR2, VWA3A, PRKAA2, GLRX3, SRMS, TAFA2,
IRAK4, TDH, ARHGEF38, ECHDC1, PIGK, OR10K2, HYAL1, ZFP90, RAB11FIP3, SLC10A5, RFPL4B, PSG9, GRHL3, FAM13C, ARMCX1, ADORA2A-AS1, SNRNP48, POLR3C, SPRY3, FRAS1, RNF19A, ANKRD6, SUCO, RUBCN, EIF5,
LOC729973, MAMDC4, HLA-DQB2, YWHAZ, FAM151B, UBA3, ZNF765, SPI1, GZF1, SRPK1, ADGRF2P, CNBD2, SLC71A3P, CASC2, HOXD1, NIPA1, AMMECR1L, REG1A, TMEM126B, LCN1, C10orf67, BCL2L10, NRCAM, MYLK4, TAOK1,
TPBG, CLNK, MARCHF7, LINC03042, TM7SF3, MED21, ZBTB21, PLA1A, SIPA1L3, C9orf57, KIF6, MAL2, LOC440934, COLEC10, ATP13A5, YBX2, OSBPL11, TRPC4, MRGPRG-AS1, LY6G5B, CCSER2, CCDC73, TTC13, SLC25A48, HSD17B3,
PCDHGC5, RAP1B, TPD52L1, TRIM35, LOC344593, MMD, LINC02875, KIF3A, CALM2, KRT76, SLC36A3, MAP2K7, SPRR3, STX12, BACH1, TM9SF3, MIA2, UBL3, LINC00313, XPO1, SLC39A12, MLN, RBSN, CTTNBP2NL, ZSCAN12,
ARL6IP1, HRH3, COX20, SNTG2, KCNH5, MAB21L3, CCDC160, SLC29A3, KCNN2, OR3A1, TPSAB1, VPS50, RIC3, ICAM4, TMEM263, GLUD1, IFFO1, PCTP, ORC5, DNAJB8, BMX, REG3A, ARL6IP5, TCEAL8, GRK7,
KCNA10, TMEM272, EDNRB, DRC2, TRAPPC10, CELA3A, PNPT1, IFFO2, THSD7A, RCAN2, INO80D, RNPC3, NME5, PURG, LMAN1L, CCDC157, TUBB1, VTCN1, OR6C76, LOC401176, TMCC1, SYDE1, HDDC2, PPM1A, GIPC2,
ADIPOR2, ATXN1, ZWILCH, LOC393078, ACOT11, CYP11B1, RPS6KA6, CACNA1F, MYBPHL, FUT5, KCNA5, GOLM2, HIPK1, MGAT4C, MRPS10, CEACAM16, ACVR1B, CGA, QRFPR, LINC00467, LINC03124, GUCA1A, HGC6.3, GP6, DNAAF11,
HSPH1, GGPS1, PNPLA8, SOCS2, VAMP4, CHMP1A, MEOX1, NDUFB6, KCTD2, CAMK1D, FAM167A-AS1, BTBD8, MAGEA12, ADRB3, FOXI3, MREG, ME1, SKAP2, EDEM3, LOC619427, COL7A1, UAP1, SACM1L, CLDN7, EPB41L4B,
STXBP5, THPO, SUSD5, PCDHAC2, IPMK, PCDH11Y, TEKT4P2, NDUFAF4, HHLA2, PEX1, MOB4, ARL8B, SPESP1, DNAH7, SCML1, CMAHP, ALDH4A1, UNKL, NDST4, ATP5MK, TAS2R40, SPINK7, SAMD11, CC2D2B, NETO2,
SPATS2L, TTC29, KDM4C, GABRG1, ZNF69, LOC100240735, HOXB2, ENPP7, NFKB1, AP3M1, DDX4, MROH3P, YLPM1, ANKRD30B, PLPP7, GALNT10, OASL, INTS1, TFAP2E, SMC6, ALOX15B, TXNDC9, CLDN6, PLXNA1, PLPP1,
HAMP, ANO9, BROX, CIROZ, OR2M7, LOC338667, KRT74, TAS2R10, SMYD3, MRTFB, PPP1R1A, BSND, PRR32, OR8D1, ENPP3, GLUD2, MIR1-1HG, MMP14, YIPF5, LRPPRC, MOSPD1, ZMYND12, IL15, B3GALT2, PRR29,
VCPIP1, IL10RB-DT, MARCKS, RAB6D, PKNOX2, RBX1, RNF157, CFAP97D1, KIR2DL4, KCNT2, DPYSL2, S100A12, ULK4P3, SHOC2, BLOC1S6, ATP8B2, DNAAF4, RABEP1, SLC17A3, LRRC40, RBM27, AASDHPPT, MRPL32, NEFL, PMS1,
PCDHB1, RABGGTB, CFAP68, TLX2, CFAP36, KCNS1, GP9, SH3TC2, CTH, CLTC, PTPRH, LILRP2, DCLK1, ARMC8, OR4K2, CHRND, MTNAP1, UGT1A9, CCDC187, FREY1, GMPR, CNOT6L, NFXL1, KRTAP3-1, DNAJB3P,
FAM228B, PSMA6, PRKCI, APOC3, SERPINB3, PRKAG2, PLEKHG1, SLC8A1, RAB3GAP1, GAB4, NR0B1, GAN, NLRP4, SNTG1, FCRL2, KCNRG, UGT2B10, ADARB1, KCNK9, MCHR2, CLDN10, PLA2G12A, TRPC3, TRIM71, FFAR2,
STBD1, HDGFL3, RAC3, CARNS1, DEFB4A, AKAP3, ZG16, CD244, RUNDC3B, CCDC88A, NUFIP2, LBX2, MLLT11, UGT2A3, LGALS14, LOC100294033, WAC-AS1, DUSP21, MESTIT1, TBC1D17, MTURN, MTPN, MUC16, TXN, RESP18,
TICAM1, RPS6KC1, SIRPB1, TMEM196, OR6K2, TRIM69, KRT28, LMX1B, CEP44, PPP2R2C, TNFRSF10C, ARHGAP23, PRELID3B, TLR5, GPR158, INPP4A, LOC100129831, COG3, THNSL1, SCMH1, SIKE1, CLCNKB, EIF2S3, CDKL4, CRISP2,
LNPK, SMAD1, RANBP6, ANGPTL5, EGR3, CHST13, GRID2, NSD3, MAP7D2, SNX10, PHOSPHO1, PPIL1, ENPP2, DENND4A, TRPV2, IGIP, IL1RAP, ZFYVE26, SCN3A, PLA2G2A, MAPK10, HSDL1, IFNA1, PRMT6, SUGT1P1,
SNX13, SCAMP1, RPRD1A, CBL, PLCD4, FREM2, ZUP1, USP25, CYP51A1, TMEM87B, ZNF568, RFX7, LINC00515, PPM1K, RBM47, SH3D19, PLD2, MEIS3P1, TRMT10A, ECE2, NRXN1, AIPL1, TMEM64, GPATCH11, ALDH3B2,
SHLD1, MRPS22, TMED10, PLXNB3, GFER, TAF2, TMBIM4, UQCRHL, PMEL, DIO3OS, TPMT, PRRG1, NRIP1, AP1S1, HYCC2, TSTD3P, KIF16B, LOC646890, ZNF658, TARS1, LBH, GRPR, OR51M1, HTR3C, TINAGL1,
AP5S1, GLS, FLJ32742, TMEM116, TNFSF4, NANOS1, ZNF541, DNM1L, NIPSNAP2, PPP4R4, ZNF883, HOXB5, R3HDM4, LHFPL2, RTP3, NAPG, CSAG3, SLC25A36, LRATD1, BBIP1, RWDD3, ZCWPW2, LRRC4C, ZNF630, C3orf52,
ARHGEF12, ZNF415, PRLHR, AEN, ING3, SEBOX, OAS2, LOC100131360, YWHAQ, GNLY, KLHL3, CYP2C8, NDUFB2-AS1, GKAP1, DNM1P35, FIBCD1, CORO6, MAP3K2, CPEB2, SARDH, CCL28, NPY4R, FTCDNL1, CRYGN, PSTK,
WHAMM, LDB3, IL18R1, ADH4, RFK, TRIM16, NKX3-1, IRX6, ANKIB1, DNAJC15, KLHDC8B, ZNF799, TGM1, IL13RA1, DMGDH, IL12RB1, COX6A2, GTF2IRD2P1, AFAP1L2, TMEM169, ADRA1A, MCEE, PCYT1A, CAPRIN2, TMEM132E,
EXOC1, ACBD3, CCL16, ACKR2, TSHR, DNAI4, PEDS1-UBE2V1, C1GALT1C1, PHKG1, EBI3, RIMKLB, HOXB4, TAS2R46, PRTN3, SPATA16, RHOBTB2, OR4D5, FLJ13744, TMEM267, AMTN, VPS4B, KCNK15, TMEFF2, ZFAND6, FAM47C,
FGF23, KRTAP5-5, RASSF10, SHC1, GCH1, FAM241A, CDH10, MRGPRE, MAP1LC3C, CCDC110, C12orf76, TTC24, GNA15, SPANXA1, MYO1H, SPIN2B, MLNR, TRH, TTBK2, LOC642441, METTL5, VAT1, GRTP1, DAAM1, GOLT1B,
FDXACB1, FASTKD1, PAQR3, SNX31, MEST, THEM6, COPS4, EXT1, METAP1, WDR7, PIGY, VN1R10P, COX16, TTC33, SLC9A6, CCNJ, FTSJ1, GAL3ST4, RAB8B, CD44, SMYD2, SERINC5, SLIRP, APOBEC3D, PCYT1B,
ALKBH8, TXNRD3, DPH3, PPIL4, LINC00942, FLJ38668, DDX43, TMED7, ZDHHC2, DOK4, HBG2, RASD2, LOC150519, BTBD7, GCLC, OR10G7, ZNF81, PRKRA, PTPDC1, OPRD1, GSK3B, CEBPZ, GPRC5A, TSPAN12, GHITM,
LINC02249, INTS13, SNAPC2, VPS26A, TXNDC16, NKX6-1, NUCKS1, TFB2M, SERINC1, DBX1, CHURC1, WASH7P, DEFB136, SGIP1, SHF, FARP2, ADSS1, PCMTD1, GCSH, TPSD1, USH1G, DYNC2H1, FANCB, NFAT5, RASL10B,
NKX2-6, MROH5, CHRNB1, SLC25A44, CPA4, S100A5, BNIP1, PIGC, ENDOV, KIAA0232, C3orf62, GREM1, TMEM135, PRAMEF7, SPARCL1, FAM91A1, VPREB3, ZNF561, TTTY15, BMS1P20, TNFAIP1, APOBEC4, VASN, ANKRD55, CACNA1B,
NKX1-2, DIXDC1, ACTL10, GARIN2, OVGP1, CPD, LOC100130285, KCTD3, CDC37L1, MYOZ2, DIMT1, ADAMTS9, PTBP2, AGBL1, MAP2K4, TRAPPC13, NAT8B, UFL1, ELL, CCNE1, GSTA1, FBXO36, BMPR2, APC, CSPP1,
CACNG6, SPRTN, PIRT, CYP4Z2P, OR51S1, EOLA1-DT, PPP1R1C, OLFM2, NTS, CEP295, CDH13, IGDCC4, LOC100240734, SDSL, SLC22A20P, GABRR3, ZHX1, CDR2, EDIL3, PHLDA2, AGBL3, OR13H1, ZNF473CR, SERPINE1, PRXL2C,
HCN3, GPR68, ABCB10, ARHGAP29, SEMA4F, CPM, GALK2, C1orf198, HNRNPH2, CACYBP, PHETA2, BCL2L2, FAM238C, THEM4, PSMG1, WDR41, S100B, IL38, HOXB-AS3, MRPS31, DUSP15, A4GNT, UROS, FPGT, TIGD2,
MEGF9, CCDC13, KRTAP2-1, PELI3, MT1E, TUB, FBXO3, SLC30A5, LINC01590, SWI5, MCF2, WNT10B, PTPRZ1, RIN3, HUNK, BAG2, STYX, GRIN2A, LOC645195, OR8A1, PDE4B, DPY19L2P3, PRCD, TAS2R50, LINC02145,
LINC01116, HMX2, SHC4, PRRG4, PNPLA2, KRTAP4-11, NR2F6, RPL31P11, PIEZO1, SOX14, RUNX1-IT1, ELANE, STX3, PFDN2, CROT, SH3PXD2B, LOC254028, SLC19A2, PPP1R9A, TMTC3, SOX30, ARHGAP42, REV3L, MRPL47, CYP17A1,
TEX13B, DPPA4, JKAMP, NT5M, CAMSAP2, ARHGDIG, MRAP, ABCC11, PLEKHA1, PARGP1, SMARCA1, LTBR, CLK4, RGS17, UTS2B, ZNF41, EXOC8, FBLN5, RNF14, CNR2, CCDC112, GRIA4, LHFPL5, TIPE3, CTXN2,
UQCC5, PTGER1, UGP2, RNF41, ARF4, OR10Q1, ATP2B4, TUFT1, MAP3K9, ZNF618, TGM7, TMEM184C, HOXA-AS2, DEFB119, OR10H5, ARSK, UBE2J1, OPN4, PGM2L1, C2CD5, LILRA6, SIX4, ZNF585A, UST, BMP15,
TOMM7, GPR78, PIK3R6, MOCS1, FSTL4, P2RX7, SERAC1, RAB41, MIOX, LOC442293, RIMBP2, CYP1B1-AS1, BEX1, RARB, UBR3, SLC5A5, ZBTB10, OAZ3, CLDN25, RHOQ, VGLL2, POLK, ARSG, THBS4, PARD6G-AS1,
ACSM2A, TMEM65, RAP2C, PKD2L1, NIPAL1, FGF13, CCR10, TP53TG1, NME2P1, GTF3A, GALC, KLHDC9, RGPD1, IQUB, TOR4A, ZNF521, PLCL1, MCC, ACOT13, PKP2, FAIM, LEFTY2, HMCN1, VPS37A, ACTR3,
MTX2, TRIM64EP, INIP, CIMIP7, ZNFX1, GFPT1, CHRM4, CLEC4E, MCMDC2, KRTDAP, LRRC37A17P, FMR1, OSBPL8, KCNJ15, RETREG2, WASHC4, OR5F1, C6orf118, JOSD2, SLC9A3, MTUS1, ZNF449, PANK3, CATSPER4, ST20,
DMXL2, TMEM254, RTP2, MYO7A, PSMD12, CATSPER3, DMPK, TMEM161B, KLHL15, NFU1, LRRC34, SEMA3D, GUF1, FAM215A
